Disease: familial benign fleck retina
Species: Caenorhabditis elegans
Database: Alliance of Genome Resources disease annotations
Description: A retinal disease characterized by a striking pattern of diffuse, yellow-white, fleck-like lesions extending to the far periphery of the retina but with no apparent visual or electrophysiologic deficits that has material basis in homozygous or compound heterozygous mutation in the PLA2G5 gene on chromosome 1p36.13.
Identifier: DOID:0111677
Synonyms: FAMILIAL BENIGN FLECKED RETINA; FRFB; PLA2G5-RELATED DISORDERS
Parent terms: is a autosomal recessive disease; is a retinal disease; is a Hereditary Eye Diseases
Evidence codes: IEA electronic annotation

Associated genes (1):
- C03H5.4 (Phospholipase A2): implicated via orthology, IEA based on PLA2G5 (Hsa)
